# RFX8 (regulatory factor X8)

Organism: Homo sapiens
Source: ChEA3 tissue library, all tissues
Content: genes co-expressed with the factor in samples of this tissue

Co-expressed genes (300):
RP11-304C12.4, RPS6P7, SPNS3, CNTN2, CLEC11A, ATP8B4, FIMP1, RAB44, GOLGA8N, CAT, RNASE2, ASIC1, OSBPL5, SPAG11B, BARHL1, FUT4, BAHCC1, ARMH1, TMEM158, HSH2D, RUNX1, MMP14, TMEM200B, SERTAD2, RFLNB,
FNDC5, HOMER3, SCRT1, CT45A11P, PRDM12, ANKRD28, ERVFRD-3, UNCX, MS4A3, CTSG, KCNE2, SLC20A1, RGMB, MYB, VIM, CACNA2D4, H1-10, HGF, LTK, MS4A4E, ETV6, DMXL2, RASSF8, SNED1, TAC3,
P2RX1, GNA15, ESYT2, NAV1, PARVG, FLT3, NTSR1, STING1, COL6A3, RNASE3, MEF2D, GPM6A, TIPE3, SERPINE2, MPO, CRH, CLMP, PLIN2, SRPK2P1, CFAP20DC, MACROH2A1, IRAK3, GREM2, SERPINB10, JUND,
CHPF2, NHLH1, NRROS, CDKN1C, CPA3, ANKRD13D, SH2B3, MYADM, KLF4, RP11-488L18.4, IGFBP3, MICALL2, TCP10L, ITGA4, PRSS57, FOSL2, SRGN, IGSF10, PLIN3, TPBGL, RP11-283C24.2, HOXA6, PLEKHO1, AZU1, SLC75A1,
CARD9, TMEM163, MED13L, GBX2, NUFIP1P1, OR7E154P, AC016700.6, MAP4K4, CEBPA, LOX, NICOL1, TSPOAP1, MPG, MAPKAPK3, PRAM1, EMILIN1, KCNN4, PNP, CCDC71L, ARHGEF2, ADPGK, MELTF, VSTM2B, COL6A1, SPN,
FOSB, SERPINB8, UCHL1, MSRB3, RHBDL3, GOLGA8J, PRRX1, LYPD6B, COL6A2, LAIR1, RUNX2, THBS2, GLIPR1, XYLT1, COL22A1, ARHGAP4, NHLH2, MAPKAPK2, EMB, FN1, TSPAN32, NEDD8, ABI3BP, PLAUR, MAN2B1,
NCKAP1L, HOXB3, CAP1, LGALS1, SMIM3, LYZ, AP2S1, ITGA10, CASP10, APCDD1L, RP11-3K24.3, MCL1, HOXA9, PPFIBP1, MEGF6, KCNAB2, LAMA4, LTBP2, PPP6R1, SH3GL1, ERLIN1, TENT5A, SERPINB1, MYO15B, CITED2,
MAMDC2, CCDC154, MOV10L1, RCN3, IGSF21, DRG2, FAM20C, NLRP3, LOC440461, IP6K1, GRK2, ANXA1, RELT, TPM4, ZNRF1, ALS2, TOP1MT, RP11-392E22.9, LMO2, NUCB2, MRC2, DDR2, ZNF114, ANGPTL4, LMNA,
UBA7, BGN, SLC17A9, AC006116.13, KLF6, DOCK2, MYO18A, GOLGA8Q, NT5E, TASL, COL24A1, DUSP10, HOXA5, PLPPR3, FAM180A, CHST11, VKORC1, EMILIN2, NFIL3, RP11-704M14.2, CDK6, CPM, TP53INP2, FES, APC2,
NEFMP1, GREM1, CNPY3, MIA, PER1, GPX1, AP5B1, CARD19, SCAND3, PLXND1, MAFG, TFEC, PRDM8, PLOD3, PIEZO1, KIRREL2, ITGA5, CTB-133G6.1, ADGRA2, RXFP2, MMP2, TBC1D2, ROBO3, TRIB1, LTBP1,
PDLIM4, MAN2B2, ARSB, CLCN7, WNT5B, ZYX, RASSF1, MXRA8, RGCC, LOXL1, PHF5A, TSPO, NGFR, CTHRC1, SH3KBP1, MAP6, JUN, CSRNP1, KLHL35, PRTN3, MYO1G, WDFY2, UHRF2, SPNS2, PCOLCE,
TAFA3, MZT2B, RP11-307O1.1, SLC22A15, GNAZ, CLEC5A, LYST, MYO9B, MEDAG, RPS4XP5, RIN3, SEPTIN6, SUGP2, SPOCD1, HOXA10, CDK13, IGF2BP2, EREG, RAB32, TRPM2, IRF2BP2, RP4-775C13.1, HHEX, TPSAB1, TLN1
